pyrimidine nucleoside transmembrane transporter activity (GO:0015214)
Homo sapiens, miEAA, GO Annotations indirect mature

microRNAs (8):
- hsa-miR-3941
- hsa-miR-335-5p
- hsa-miR-466
- hsa-miR-6856-3p
- hsa-miR-6768-5p
- hsa-miR-4672
- hsa-miR-4687-5p
- hsa-miR-4275
